Johanson Blizzard syndrome
Homo sapiens, Enrichr library Rare Diseases AutoRIF Gene Lists

Set type: genes associated with a disease
Resource: https://amp.pharm.mssm.edu/geneshot/

Genes (17):
- BCR (BCR activator of RhoGEF and GTPase)
- SPINK1 (serine peptidase inhibitor Kazal type 1)
- HP (haptoglobin)
- UBR2 (ubiquitin protein ligase E3 component n-recognin 2)
- CLDN2 (claudin 2)
- SBDS (SBDS ribosome maturation factor)
- CTRC (chymotrypsin C)
- CFTR (CF transmembrane conductance regulator)
- NOTCH1 (notch receptor 1)
- OTC (ornithine transcarbamylase)
- PKD2 (polycystin 2, transient receptor potential cation channel)
- ATE1 (arginyltransferase 1)
- PKHD1 (PKHD1 ciliary IPT domain containing fibrocystin/polyductin)
- PRSS1 (serine protease 1)
- CEL (carboxyl ester lipase)
- CASR (calcium sensing receptor)
- UBR1 (ubiquitin protein ligase E3 component n-recognin 1)
